Organism: Rattus norvegicus
Source: miEAA, miRBase Seed family mature

microRNAs (1):
rno-miR-19a-5p

microRNA set: CGUUUUG
